Organism: Homo sapiens
Source: Harmonizome dataset DisGeNET Gene-Disease Associations
Set type: disease
Association: gene-disease associations curated from genetic association studies
Measurement: genetic association by data aggregation from genome-wide association and other genetic association studies

Genes (755):
NRGN, GRP, ST13, RMDN1, PRKCB, F10, DNMT3A, NUDT1, CALCA, PPP1R1A, IL13, CCL19, CD163, CHRFAM7A, MMP9, ESCO1, MBL2, S100A9, MYDGF, LECT2, CCL17, LOC102724197, PPID, IL24, PLA2G7,
HSPA9, G6PD, DYRK1A, HMBS, UNC5C, AVP, ESR2, OSMR, CAMK2G, CEBPA, LOC105379528, ATXN7, NR1H2, PPIF, AGPS, CTNND1, ABCB1, APOA1, CDK5R1, EPO, A2M, GAPDH, MCIDAS, FXR1, LRRTM3,
CD68, ACD, DGCR2, PRNP, NGB, DDIT3, APOC2, DKK1, HSP90AA1, TNMD, RARB, PAGR1, MMP3, ITGAM, OSTN, AKR1C4, TGFB1, VAMP1, PLG, MLH1, CYBB, NPC1, FOS, PDCD1LG2, EPHA3,
DLX4, GAS6, IL22, CST7, MUTYH, RET, TGFBR2, GAST, RTN3, TRIM69, CTSB, SOX9, ADAM10, RUNX1T1, CCR10, GC, TSPO, DCN, HSPB8, CCR2, CHIT1, SERPINE1, VSNL1, MAPT, NAV3,
CCL8, TLR5, TLR2, QPCT, KLC1, AIF1, SOD1, NAGLU, SYBU, CTSE, TRPA1, F11R, ANXA5, SYT1, CDCA5, COL11A2, TACSTD2, TIMP1, S100A1, CRTC1, TLR9, AXIN2, MAG, ATF4, MMEL1,
ABCA7, SERPINA3, NFE2L2, TYROBP, KHDRBS1, CD74, CLDN16, F3, MAP2, EGR1, SOAT1, VSX1, GRAP2, ADIPOQ, SLC17A7, BAX, LNPEP, HTRA1, DEFB103B, PMEL, GLB1, HLA-DRB1, FANCD2, RCBTB1, GFAP,
IL1RN, TARDBP, IL27, PTPRC, CD40LG, GCHFR, VIP, BIN1, FLVCR1, HDAC2, CXCL11, VPS4A, SUMO4, HSPA14, EFEMP1, BIRC3, HHIP, ALB, VWF, GH1, CCND1, ABCA1, EREG, SERPINB6, ABCB6,
TP53, ARC, NR5A1, GDF2, ALOX5, ZEB2, SMN2, OLFM1, CETP, IL12A, DAB2IP, SMN1, CHI3L1, PTPA, SNCG, BGN, EDAR, ATXN1, P2RX7, STIP1, DENR, MYOC, SLC2A12, FYN, RDH5,
ACE, DNAJB9, NEFH, HMGB1, BRCA2, BCL2L11, IL18, WDR1, LILRB2, SGCG, HPS5, CRH, LIMK1, DDR1, ACAT1, AGER, PPARG, MPV17, RMDN2, DCX, ARSA, NPY, LOC105375355, GRM2, APAF1,
SLC11A2, CR1, C1QA, KRAS, ECE1, SNX12, CENPK, PDX1, ITM2B, ZDHHC13, CLCN3, XBP1, EDN1, DNM1L, ABCG1, C1QBP, GRIA1, FERMT2, GEM, PHF6, BDNF, SELPLG, ALDH1A3, FUS, MICA,
STAT3, KIF1B, SYN1, DPP4, IFNA1, UCN3, ATF6, PYCARD, CASR, HTT, CCN6, VTN, MME, TFEB, BACE2, APRT, PLA2G2A, EIF2S2, NFIC, RBP4, PTX3, CIB1, CRYAB, PSCA, NPHS2,
NR1H3, PRMT5, SHANK2, ARL6IP1, NGF, AHSA1, SDS, C4BPA, HDAC5, CRADD, CLSTN3, FCN2, ATXN2, JUNB, GDE1, DEFB103A, SH2D3C, CXCL10, NCAM1, TNFRSF1A, FOXF1, NFIB, PINK1, NCF2, MAZ,
PPY, IL1A, TNFRSF17, PAWR, LRP8, SQSTM1, CXCR3, MAPK8, TSHZ1, LCN2, VEGFA, KNG1, CSE1L, TRIM21, CD36, TNF, INS, FOXO1, CRP, VDR, HSPG2, SIRT3, CD40, GATA6, HDAC3,
NEFL, ID2, UBE2Z, CHAT, CD1D, ARHGEF7, TOMM20, AIMP1, CYP2A7, TMEM176B, PTGS2, AFF1, CD109, RIPK1, C1QB, PPARA, ACTB, HPD, RMDN3, HMOX1, NFIA, APCS, EPHA1, NR4A1, ESR1,
SLC1A3, EIF2S3, PSEN2, TICAM1, ASCC1, GRIN2B, IFNA13, SERPINC1, CD33, CAV1, HP, CACNA1A, BCR, NFIX, ODAM, RAB21, ANO5, COL11A1, CLU, GPSM2, CLEC7A, TYRO3, TREM1, IL16, GTF2H1,
KEAP1, MAD2L1BP, S100A8, BMF, SERPINB9, INSR, TRPV1, ACHE, APBB2, GRIN1, DDAH1, FAP, HDAC9, NCSTN, DES, CRMP1, POLB, LBP, PPP3R1, C3, WDHD1, RLBP1, NUP62, GABPA, TRAF6,
SAA2, PTGS1, DPYSL2, TXNIP, FOSB, SNCA, APOE, NTRK2, GPC5, CLMP, STK11, DRD1, SST, DNM1, PVALB, PITX3, MAP3K5, CHRM3, MAP2K6, GPX1, DUSP6, SAA4, PSEN1, MT-CO1, HLA-DMA,
IL10, TTR, GDF15, CPB2, MAPK14, ING1, DYSF, CRHR1, DUOX1, DLG4, PYY, P2RX4, UTRN, TXN, GNA12, PDE5A, CACNA1C, NTF3, TLR4, IGF1, APLP1, PARP1, PDCD6IP, C4BPB, APOA2,
IL1B, CSF3, RPL29, MAPK12, LOC102724971, MRC1, TOM1, SH2D1A, SERPINA1, OCLN, CTNNBL1, GRM5, JUN, CDK5, ITIH4, NRG1, CST3, GCSAM, AGO2, CCL5, LINC02210-CRHR1, KAT5, NOS3, SOCS3, IFNG,
NLRP1, SPRR2A, POR, SNX8, OCA2, CLDN5, IL23A, EPHB2, IL33, IL17A, EIF2S1, TPPP, CALR, FSIP1, CNR2, MRGPRX2, LTB, EIF3A, SEMG1, PAEP, PLD3, ULK1, C1QC, ANXA1, TREM2,
EEF2K, REG3A, SAA1, FURIN, FAS, ACTRT1, ALOX12, MAGI2, SNAP91, CARTPT, CSF2, MFGE8, APOA4, CTNNB1, MFSD2A, SUCNR1, QPCTL, CALCOCO2, GSK3B, PRDX5, HSD11B1, MEFV, NPPA, FAT1, LRP1,
HTR2A, PIK3CD, HCRT, ALOX15, CXCL8, MMP2, SLC5A5, SLC6A3, POLA1, ABCA4, NTRK1, TGFBI, RNF19A, DEGS1, CHRNA4, ELN, CHMP2B, MAPK1, DAPK2, BSG, ABCC1, FGA, UCHL1, ADIPOR1, MTOR,
SCD, GSN, LMNB1, AGTR1, NLGN1, JUND, FCGRT, ACAN, SERPINB1, SORL1, ATG7, STS, NOTCH1, GRM3, MT-CO2, HTRA2, LEP, MNAT1, GCG, DNMT1, S100B, CARD14, ABCC6, GSAP, PMP22,
CD55, DCLRE1B, APOC3, PICALM, PCSK9, RXRA, PIK3CB, CTSD, SYNM, MSH2, CD38, RIPK3, PPARGC1A, HAMP, TBC1D9, GDNF, NPPB, JAK2, E2F1, SH2B1, FOXA2, AXIN1, CXCL12, PRRT2, LAMC2,
TPSG1, TYRP1, AIMP2, SPP1, CD19, SLC25A38, MFAP1, MBP, ARLN, PLA2G4A, B2M, POLDIP2, SORT1, CRK, MAOA, SLC8B1, FLG, YBX1, IL17D, KRT17, DUOX2, USE1, TAT, OPTN, IL2,
IL4, CXCL2, AGT, HTR1B, MAPK3, LAIR1, MIA, CHST6, CCL27, SH3GL2, BCHE, KLK8, AQP4, BACE1, DCDC2, WNT1, PLK1, HSPD1, GALNS, PRDX2, LPA, MOK, PIK3CG, CAMK4, VCAM1,
CD1A, LOC102723407, IDE, NLRP3, IL31RA, GGTLC1, DECR1, GRN, STOX1, IAPP, APH1A, SDC1, GPNMB, SERPINF1, LDLR, CCL2, MPZ, BCL2, PIN1, GAL, BCAR1, SCT, PRLH, APC, HSF1,
URI1, HSPA4, FLG2, CETN1, MT1A, NFKB1, UBR1, GOLGA6A, IL6, SYP, TRPC6, SUCLA2, PCLAF, NPTX1, SV2A, FN1, NLRP12, FGF2, PIK3CA, COL25A1, APLP2, SLC25A3, MT3, MAP1LC3B, TMC4,
SMUG1, LYZ, ABI2, KIR3DL1, SFTPA1, GADD45G, HFE, MSC, BMPR2, IFNB1, MAP2K1, FPR1, DPEP1, P2RY2, EHMT1, CASP1, AKT1, ARG1, RHD, DCTN4, DLG2, CXCR2, SIRT1, LIG4, PPARD,
RAB11A, PRKCA, SOD2, DHODH, ABCG4, SRSF2, FBN1, GSK3A, XK, IL26, CAT, UBQLN1, IL9, ROS1, CYP46A1, CYLD, CD14, S100A6, MATN1, LRRK2, DPYD, BECN1, RELN, STC2, IRS1,
APP, LCT, EHHADH, CASP3, SDF4

Gene set: Amyloidosis
An acquired metabolic disease that involves abnormal deposited of amyloid proteins in organs and/or tissues. (Human Disease Ontology, DOID_9120)
Link: https://www.disgenet.org/browser/0/1/0/C0740340
